Disease: Ocular Onchocerciasis
Species: Homo sapiens
Database: Rat Genome Database disease ontology annotations
Description: Filarial infection of the eyes transmitted from person to person by bites of Onchocerca volvulus-infected black flies. The microfilariae of Onchocerca are thus deposited beneath the skin. They migrate through various tissues including the eye. Those persons infected have impaired vision and up to 20% are blind. The incidence of eye lesions has been reported to be as high as 30% in Central America and parts of Africa.
Identifier: DOID:9007599
Synonyms: Ocular Onchocerciases; River Blindness
Parent terms: is a onchocerciasis; is a Parasitic Eye Infections
Evidence codes: ISO sequence orthology

Genes annotated directly (2):
- TLR4 (toll like receptor 4): ISO PMID:11884755
- IL1R1 (interleukin 1 receptor type 1): ISO PMID:19168746
